regulation of single stranded viral RNA replication via double stranded DNA intermediate
Macaca mulatta, Gene Ontology annotations

Any process that modulates the frequency, rate or extent of single stranded viral RNA replication via double stranded DNA intermediate.

Identifier: GO:0045091
Synonyms: regulation of retroviral genome replication
Parent terms: is a regulation of viral genome replication; is a regulation of RNA biosynthetic process
Regulates: regulates single stranded viral RNA replication via double stranded DNA intermediate
Child terms with annotated genes: negative regulation of single stranded viral RNA replication via double stranded DNA intermediate (7); positive regulation of single stranded viral RNA replication via double stranded DNA intermediate (2)
Aspect: biological process
Evidence codes: IEA electronic annotation; ISS sequence or structural similarity

Genes annotated directly (1):
- CXCL8 (C-X-C motif chemokine ligand 8): involved in, IEA; ISS

Further genes annotated to more specific terms (9):
TOP2B APOBEC3A TOP2A APOBEC3B APOBEC3G AICDA INPP5K APOBEC3H HMGA2
